C11orf71
Homo sapiens, miEAA, NPInter mature

microRNAs (4):
hsa-miR-1179, hsa-miR-149-3p, hsa-miR-548m, hsa-miR-1246
